Organism: Homo sapiens
Source: Harmonizome dataset HMDB Metabolites of Enzymes
Set type: metabolite
Association: protein-metabolite associations by manual literature curation
Measurement: association by literature curation

Genes (34):
- APOA1 (apolipoprotein A1)
- APOA4 (apolipoprotein A4)
- APOA5 (apolipoprotein A5)
- APOB (apolipoprotein B)
- APOC3 (apolipoprotein C3)
- APOE (apolipoprotein E)
- CD36 (CD36 molecule (CD36 blood group))
- CEL (carboxyl ester lipase)
- CES1 (carboxylesterase 1)
- CETP (cholesteryl ester transfer protein)
- CPT1A (carnitine palmitoyltransferase 1A)
- CPT1B (carnitine palmitoyltransferase 1B)
- CPT2 (carnitine palmitoyltransferase 2)
- DGAT1 (diacylglycerol O-acyltransferase 1)
- DGAT2 (diacylglycerol O-acyltransferase 2)
- LIPA (lipase A, lysosomal acid type)
- LIPC (lipase C, hepatic type)
- LIPE (lipase E, hormone sensitive type)
- LIPF (lipase F, gastric type)
- LIPG (lipase G, endothelial type)
- LPL (lipoprotein lipase)
- MGLL (monoglyceride lipase)
- MOGAT1 (monoacylglycerol O-acyltransferase 1)
- MOGAT2 (monoacylglycerol O-acyltransferase 2)
- MOGAT3 (monoacylglycerol O-acyltransferase 3)
- MTTP (microsomal triglyceride transfer protein)
- P4HB (prolyl 4-hydroxylase subunit beta)
- PLB1 (phospholipase B1)
- PNLIP (pancreatic lipase)
- PNLIPRP1 (pancreatic lipase related protein 1)
- PNLIPRP2 (pancreatic lipase related protein 2 (gene/pseudogene))
- PNPLA3 (patatin like domain 3, 1-acylglycerol-3-phosphate O-acyltransferase)
- PNPLA4 (patatin like domain 4, phospholipase and triacylglycerol lipase)
- SLC27A1 (solute carrier family 27 member 1)

Set: TG(20:4(5Z,8Z,11Z,14Z)/24:0/18:4(6Z,9Z,12Z,15Z))
Link: http://www.hmdb.ca/metabolites/HMDB54083
